cell cycle phase transition
Homo sapiens, Harmonizome dataset GO Biological Process Annotations 2015

The cell cycle process by which a cell commits to entering the next cell cycle phase. (Gene Ontology, GO_0044770)

Link: http://amigo.geneontology.org/amigo/term/GO:0044770
Set type: biological process

Genes (275):
ABCB1 ACTR1A ACVR1 ACVR1B AJUBA AKAP9 ALMS1 APC ARPP19 AURKA BCAT1 BORA BRSK2 BTRC BUB1B CACUL1 CAMK2A CAMK2B CAMK2G CCNA1 CCNA2 CCNB1 CCNB2 CCND1 CCNE1
CCNE2 CCNH CCNY CCP110 CDC23 CDC25A CDC25B CDC25C CDC27 CDC34 CDC45 CDC6 CDC7 CDCA5 CDK1 CDK14 CDK2 CDK3 CDK4 CDK5RAP2 CDK6 CDK7 CDKN1A CDKN1B CDKN2A
CDKN2B CDKN2C CDKN2D CDKN3 CDT1 CENPF CEP131 CEP135 CEP152 CEP164 CEP250 CEP290 CEP41 CEP43 CEP57 CEP63 CEP70 CEP72 CEP76 CEP78 CETN2 CHEK1 CHEK2 CIT CKAP5
CKS1B CLASP1 CNTRL CPAP CRLF3 CSNK1D CUL1 CUL2 CUL3 CUL4A CUL5 DBF4 DCTN1 DCTN2 DCTN3 DHFR DNM2 DYNC1H1 DYNC1I2 DYNLL1 E2F1 EIF4E EIF4EBP1 ENSA EP300
FBXL15 FBXL7 FBXO5 FBXW11 FOXM1 GPR132 GSPT1 HAUS2 HINFP HSP90AA1 ID4 INHBA IQGAP3 ITGB1 KAT14 KDM8 KHDRBS1 LATS1 LATS2 LIN37 LIN52 LIN54 LIN9 MAPRE1 MASTL
MCM10 MCM2 MCM3 MCM4 MCM5 MCM6 MCM7 MCM8 MELK MNAT1 MYB MYBL2 NDE1 NEDD1 NEK2 NES NFATC1 NINL NUMA1 ODF2 OFD1 OPTN ORC1 ORC2 ORC3
ORC4 ORC5 ORC6 PAFAH1B1 PCM1 PCNA PCNT PHF8 PIM2 PKMYT1 PLCB1 PLK1 PLK2 PLK3 PLK4 POLA1 POLA2 POLE POLE2 PPAT PPM1D PPP1CB PPP1R12A PPP1R12B PPP2R1A
PPP2R2A PPP3CA PPP6C PRIM1 PRIM2 PRKACA PRKAR2B PSMA1 PSMA2 PSMA3 PSMA4 PSMA5 PSMA6 PSMA7 PSMB1 PSMB10 PSMB2 PSMB3 PSMB4 PSMB5 PSMB6 PSMB7 PSMB8 PSMB9 PSMC1
PSMC2 PSMC3 PSMC4 PSMC5 PSMC6 PSMD1 PSMD10 PSMD11 PSMD12 PSMD13 PSMD14 PSMD2 PSMD3 PSMD4 PSMD5 PSMD6 PSMD7 PSMD8 PSMD9 PSME1 PSME2 PSME3 PSMF1 PTPRC RAB8A
RB1 RBBP4 RBBP8 RCC1 RHOU RPA1 RPA2 RPA3 RPA4 RPS27A RPS6 RPS6KB1 RRM2 SDCCAG8 SFI1 SKP1 SKP2 SMARCB1 SPDYA SSNA1 TAF2 TFDP1 TFDP3 TIMELESS TIPIN
TPD52L1 TRIM71 TUBA1A TUBA4A TUBB TUBB4A TUBB4B TUBG1 TUBG2 TUBGCP2 TUBGCP3 TUBGCP4 TUBGCP5 TUBGCP6 TYMS UBA52 UBB UBC UBE2L3 USH1C USP37 WEE1 WNT10B YWHAE YWHAG
